SEMA3D
Homo sapiens, miEAA, miRTarBase mature

microRNAs (9):
hsa-miR-628-5p, hsa-miR-892c-5p, hsa-miR-302f, hsa-miR-203a-3p, hsa-miR-3646, hsa-miR-590-3p, hsa-miR-2053, hsa-miR-193a-3p, hsa-miR-1468-5p
